neutral amino acid transport
Drosophila melanogaster, Gene Ontology annotations

The directed movement of neutral amino acids, amino acids with no net charge, into, out of or within a cell, or between cells, by means of some agent such as a transporter or pore.

Identifier: GO:0015804
Parent terms: is a amino acid transport
Child terms with annotated genes: beta-alanine transport (1); L-cystine transport (1); glycine transport (19); L-leucine transport (1); proline transport (1); alanine transport (1); serine transport (2); neutral amino acid transmembrane export from vacuole (1)
Aspect: biological process
Evidence codes: IDA direct assay; IEA electronic annotation; IMP mutant phenotype

Genes annotated directly (7):
- aralar1 (aralar1): involved in, IEA
- CD98hc (CD98 heavy chain): involved in, IDA PMID:19335336
- Eaat1 (Excitatory amino acid transporter 1): involved in, IEA
- Eaat2 (Excitatory amino acid transporter 2): involved in, IEA
- JhI-21 (Juvenile hormone Inducible-21): involved in, IDA PMID:19335336
- mnd (minidiscs): involved in, IMP PMID:19335336
- NAAT1 (Nutrient Amino Acid Transporter 1): involved in, IDA PMID:18718864

Further genes annotated to more specific terms (22):
- Ctns (Cystinosin)
- GlyT (Glycine transporter)
- CG13795 (uncharacterized protein)
- CG13796 (uncharacterized protein)
- bdg (bedraggled)
- Ntl (Neurotransmitter transporter-like)
- VGAT (Vesicular GABA Transporter)
- CG43066 (uncharacterized protein)
- CG15279 (uncharacterized protein)
- CG13794 (uncharacterized protein)
- Sfxn2 (Sideroflexin 2)
- CG13793 (uncharacterized protein)
- CG33296 (uncharacterized protein)
- Sfxn1-3 (Sideroflexin 1/3)
- Balat (Beta-alanine transporter)
- ine (inebriated)
- blot (bloated tubules)
- CG4476 (uncharacterized protein)
- CG31904 (uncharacterized protein)
- List (Lithium-inducible SLC6 transporter)
- CG1698 (uncharacterized protein)
- CG8850 (uncharacterized protein)
